presynaptic active zone cytoplasmic component
Xenopus tropicalis, Gene Ontology annotations

A specialized region below the presynaptic membrane, characterized by electron-dense material, a specialized cytoskeletal matrix and accumulated (associated) synaptic vesicles.

Identifier: GO:0098831
Synonyms: cortex of presynaptic active zone; presynaptic zone cortex
Parent terms: is a cell cortex region; part of presynaptic active zone
Child terms with annotated genes: cytoskeleton of presynaptic active zone (2)
Aspect: cellular component
Evidence codes: IBA biological aspect of ancestor

Genes annotated directly: is active in, IBA (4):
- erc1 (ELKS/RAB6-interacting/CAST family member 1)
- rims3 (regulating synaptic membrane exocytosis 3)
- rims2 (regulating synaptic membrane exocytosis 2)
- rims1 (regulating synaptic membrane exocytosis 1)

Further genes annotated to more specific terms (2):
- pclo (piccolo presynaptic cytomatrix protein)
- bsn (bassoon presynaptic cytomatrix protein)
